# TG(20:4(5Z,8Z,11Z,14Z)/20:4(5Z,8Z,11Z,14Z)/20:4(5Z,8Z,11Z,14Z))

Organism: Homo sapiens
Source: Harmonizome dataset HMDB Metabolites of Enzymes
Set type: metabolite
Association: protein-metabolite associations by manual literature curation
Measurement: association by literature curation

Genes (39):
PNLIP, MOGAT1, MOGAT3, SLC27A1, PNPLA4, CES1, MGLL, MOGAT2, APOE, CPT1A, DGAT1, LIPG, PNPLA2, PNLIPRP1, LIPE, APOA5, APOC2, DGAT2, APOB, CEL, LIPC, APOC3, LPL, P4HB, APOA1,
PLB1, CPT1B, APOA4, LIPA, CETP, PNLIPRP2, PNLIPRP3, PNPLA3, GPAT3, LIPF, CD36, MTTP, CPT2, PLIN4

Link: http://www.hmdb.ca/metabolites/HMDB05478
